Vasculature, Brain
Mus musculus, singleCellBase

Papers: Type 1 Interleukin-4 Signaling Obliterates Mouse Astroglia in vivo but Not in vitro
Tissue: Brain

Markers, PMID 32181251 (2):
P2ry14 Notch3
